Graphiurus murinus: curated Gene Ontology annotations
Source: UniProt-GOA
Evidence codes: ISS sequence or structural similarity

mitochondrial inner membrane (cellular component, GO:0005743)
- MT-CYB (Cytochrome b): located in, ISS
